# RCOR1 (REST corepressor 1)

Organism: Homo sapiens
Source: ChIP-Atlas target genes
Method: ChIP-seq peaks within 1 kb of the transcription start site, averaged over public experiments; at most 1,000 genes are listed

Genes ranked by mean peak score (1000):
NPAS4, UBE2O, AANAT, PWWP2A, XKR7, MTRNR2L8, MTRNR2L2, HTR5A, CFAP54, KXD1, OSCAR, NDUFA3, ZNF335, IQSEC3, SYT11, GON4L, DPF1, RFX1, DENR, TDRKH, COASY, NACAD, RGPD2, RGPD1, PDE4A,
CDK12, CYB5R4, PIN1, ERCC6L2, NLRX1, PHF21A, USP35, KCTD21, UBFD1, EARS2, AHCY, QRICH1, DRG2, VPS37D, SCAMP5, PRKCSH, ODAD3, FXN, PSMD9, HPD, RC3H2, TTC9B, ZDHHC12, TIGAR, TCTN3,
SLC29A3, BTBD10, STXBP4, COX11, CPLX2, RPL12, LRSAM1, SETD1A, LUC7L2, ARHGEF1, VIM, SGSM1, NCAPG, FAM135A, ARF3, CDC5L, SRRD, HPS4, METTL14, PIGBOS1, PIGB, PDLIM7, ARCN1, CACTIN, TJP3,
NCOA4, LAMP1, SNAP25, CCNC, NR6A1, ZBED11, SKA3, MRPL57, TKT, UHRF2, NRXN2, GLRA1, RPS19, FSIP1, NUCKS1, SARS1, IBA57, RPL10A, ALG10B, ANKFY1, PRDX1, NOS3, TUBGCP5, PCIF1, TMEM209,
MAPK14, RBPJ, SMG5, SLC25A11, RNF167, STYXL1, SRRM3, MTRNR2L9, MAP2K2, RPS11, CELSR3, STRIP1, IREB2, SLC39A3, PSMD5, PPP6R1, PUF60, PI16, PTPN4, ASXL1, CGB1, TAS1R1, NOL9, SWSAP1, COQ9,
CIAPIN1, TDRD7, BNIP3L, GFI1B, ERGIC2, FNBP1, DCT, SLC45A4, TRMT1, MARCHF7, TIPIN, CPPED1, TMEM18, NAE1, EXOG, C19orf25, TMEM243, GADD45B, CTDSP1, CCT8, YJU2, WASHC2C, CIZ1, H4C3, HPCA,
MCC, HES3, WDR73, STX16, FZD1, NBPF1, RPS6, CEND1, EPHA10, ZDHHC24, ACTN3, NAA35, GRK6, PBLD, HNRNPH3, MAD1L1, FARP2, SPATA2, CXXC1, NPHP1, CAST, ANG, NOP14, GRK4, PKD2L2,
TFB1M, BOD1, SLC60A2, PPP4R3B, POLM, GBA1, GTF2H4, UBE2Q1, RPL17-C18orf32, RPL17, CCDC92B, SRXN1, COMMD2, TRAF1, IL1R1, NAA38, CYB5D1, ZCCHC14, CDC25B, NUF2, RABEP2, H4C15, H4C14, HERC1, BARHL1,
TBP, PSMB1, ICE1, INO80C, EFHC1, PRPSAP1, ZNF606, BRAP, ACAD10, H4C8, BANP, GRIK5, FMC1-LUC7L2, SH2B1, ANKRD13C, TCIRG1, MARCHF4, STX12, SPOCD1, RPS7, WDR74, SEC22C, IRF9, S100A8, H4C12,
PGPEP1, NOMO2, RFC5, SREBF2, C6orf89, XPC, LSM3, SPHK2, PCYOX1L, SPRING1, RNFT2, SLC25A4, AP3S2, CHAF1A, NOMO3, LDLRAP1, FBXO21, ZBTB32, PMPCB, CFAP70, MBTPS1, TRIM26, RPL18, MAP3K3, CHST12,
SSBP1, RPS14, SYNJ2, MED23, L1CAM, TTC23, LRRC28, VPS37C, SCRT1, CDC42BPG, SLC44A1, HACD1, SF3A3, DDIT4, PKM, AP1M1, ZZZ3, ZNF484, ZNF234, FRA10AC1, RBBP5, SEC62, ZNF286A, TRIP4, THAP1,
TADA3, RAB37, ARPC4-TTLL3, ARPC4, CLTB, MICOS10-NBL1, MICOS10, POLG, ALG10, SHFL, PRMT1, TIMM9, KIAA0586, VGF, SMIM10L1, PRH1-TAS2R14, NCOA7, TOP3B, MMS22L, ECHS1, CYRIB, ACVR2A, ATG16L1, MTRNR2L10, PICK1,
EHBP1L1, RPS28, NDUFA7, WASF2, IMPA2, TBC1D22A, WASHC2A, DRC4, ZBTB40, CHGB, NPPB, POT1, PAK4, COPB2, MIR3667HG, IFT56, OGDHL, MED1, PPP1R7, PASK, PTPN1, KANSL3, GAMT, NDUFS7, TIMM10,
H4C11, MTF2, ILF2, POLDIP3, ZNF419, NLRP1, CELF6, ZNF346, ISG20, TMEM242, NDUFS3, KBTBD4, GPN3, FAM216A, CLK3, PTPRA, NDUFAF1, MEGF9, MARCHF2, TUT1, STAT3, NOL11, MEX3B, PIH1D1, PURA,
CCDC22, ISOC2, PRAME, APC2, PPP1R13L, ZNF287, GRPEL2, ZNF546, SUPT5H, LEMD2, SORBS1, MAD2L1BP, TBC1D19, H4C4, DDX46, TATDN3, NSL1, FRYL, ATF2, AKAP11, NFE2L2, ESCO2, ZSCAN31, MTCL2, DCLRE1B,
AP4B1, PAFAH2, GARIN5A, EMC10, MOB1B, IL33R, SLC25A20, GPATCH3, SACK1A, SLC15A4, BLVRB, ARHGAP45, TRAPPC3, MATR3, SEPTIN7, PDRG1, AKT2, NFKBIL1, ATP6V1G2, AARS2, KYAT1, SHBG, PAXBP1, CLPB, ZNF350,
RPL37, TIGD1, PPARD, EIF4E2, IFI16, GET4, CHRM4, UBE2L3, AP1S1, CCDC88A, NUDT3, ARHGEF3, TRIM46, KRTCAP2, RPL27A, DRAP1, C11orf68, ST6GALNAC6, QTRT2, CCDC191, HSPH1, BNIP1, HLA-E, CEACAM19, TUFM,
MAPK8IP2, KANK2, ARL2BP, CMIP, SRPK1, ZNF107, INSIG1, H4C2, NKTR, ETFA, LMTK3, KLHL12, INTS12, GSTCD, PRKACA, USPL1, HMGB1, LARS2, DPP3, AP5Z1, OSGIN1, SF1, MARCHF8, RALGAPB, PDLIM1,
EFR3A, TAOK1, RPL27, SEZ6L2, ASPHD1, PPP6R3, COX16, RPL23A, WASF1, TSC1, SEMA4B, CCNT1, CCRL2, CALM2, TPGS1, CEP350, TMCC2, USP31, AP3B2, FBXL12, CBLL1, ZNHIT3, DMAP1, GFOD2, ADAMTS14,
PRMT5, ZCCHC4, TTC32, ARL17B, ARL17A, PPAT, PAICS, MRPS18C, HELQ, RABGGTA, SLC35B1, DNAJC27, NR1H3, ACP2, NME1-NME2, NME1, JAM3, IPO4, PPIA, SMARCD2, MRPS23, SACM1L, ATP5MC2, RBM15, NUP35,
SLC25A51, TTC4, RBM45, INKA2, DDX20, PNPLA6, SRSF10, INTS5, H6PD, PRRT3, EPS15, STARD10, SPAG16, RABL3, GTF2E1, GNAL, ARAF, TMEM9, PTPRN, ZBTB45, MYPOP, PRELID2, TCP11L2, EIF2D, TAF1C,
EZR, SIRT4, IGF2BP3, PDCD6, SPATC1L, DNAJB5, AURKAIP1, SRCAP, LOC730183, VPS33A, CRKL, TMCO1, EIF3F, MSANTD2, FMC1, RAB7A, SAT2, POLR3E, ZFP37, CAND1, GTPBP3, ANO8, PSMB4, LRRC37A3, TADA1,
SAE1, RASSF4, DYRK1A, THEM6, TMC6, SPDL1, PLIN3, KNL1, AKAP1, GMPPA, CYB5B, CPNE4, GAN, DARS1, CGB2, CTNNB1, RIF1, MRPS14, TPM4, ZNF562, SLC24A1, HEXIM1, MTRF1, GTF2H2C, DSTYK,
PXMP2, POLE, GALNT10, SLX4IP, MRPL44, CSTPP1, GTF2H2C_2, AP3B1, TNFAIP8, BCL9L, KLHL20, FAM76A, TCF3, GTF2H2, SECISBP2L, CUL3, AP2A2, DNAJC25-GNG10, DNAJC25, RBIS, WDR77, PPOX, ATP5PB, WDPCP, MDH1,
TEFM, SCG3, NOC4L, DDX51, ITGB3BP, FOXJ3, EFCAB7, SPECC1, C17orf75, MIDN, RPS15, RETSAT, USP54, PEX3, ATE1, ADAT2, STX18, PMVK, MST1, TSN, USP30, PHGDH, GPATCH1, PTRHD1, ING3,
CENPO, ADISSP, GALK2, ACVR1, GORASP2, DNAAF3, SVIP, NSUN3, DHFR2, WDR43, NPDC1, ZEB1, WNT2B, DFFA, YIF1A, COPS2, CDK5RAP2, TOR1A, RPL7A, MED22, ZNF391, MOV10, ZNF609, SRP19, CD2AP,
SMG8, PSMB5, ORAI3, MITD1, HSPA6, CTDSPL2, STARD3NL, EIF4A3, UQCC6, NBPF15, SF3B6, FAM228B, NOMO1, SCAPER, MRPL40, HIRA, DPP9, TSLIG3B, DBP, BLCAP, RPS6KL1, TTC38, TAF3, KATNIP, GTF3C1,
MRPL45, BCAR3, P2RX6, NFX1, ZSCAN25, EIF1AD, BANF1, TEX9, ICMT, TP53RK, SIRT5, GOT1, TMTC3, CEP290, SUGP1, MAU2, FAF1, SYNPO, DCAF10, SVOP, GPR137, ZBED5, B4GAT1, PGAM1, TMEM181,
DNAJB4, SMC4, MKRN2, IFT80, GPAM, HSBP1, ABCA7, SSBP2, EHD1, PARD6A, ACD, RBM28, DHX8, ERMAP, PPP1R37, KPNB1, CCDC43, IPO8, ANAPC15, CCNL1, PGBD5, ZNF615, MRPL38, RCC1, NAA16,
MEGF8, BAX, SLC33A1, NANP, TK1, SLC38A10, DCTN2, VMAC, NDUFA11, SMARCA5, GRWD1, CLVS1, CASC3, SMU1, MLLT1, H1-2, KDM4B, HEXA, IFT38, ADRM1, SNRPE, CPNE5, HAGH, FAHD1, GTF2H5,
BICDL1, TRIM16L, MRPL52, FCHO1, PDE1C, ZMPSTE24, ZNF773, ZNF582, TNRC6B, FBXL19, SYP, DCP1A, ZFP69B, SMG7, OSER1, DBR1, CZIB, VILL, RBM17, INTS14, NUP107, KNSTRN, NPAT, ATM, H4C5,
MAST3, SHPRH, SCRT2, MTRNR2L6, CCAR2, KDM1A, FBXW5, C8G, SLC35A5, RALGPS1, CHRNB2, ATG3, ARNT, SMARCC2, RWDD1, DNMT1, MKNK2, CTXN2, C1orf174, LTA4H, RELCH, PIGN, SYMPK, FOXA3, UTP11,
TPH2, ANGEL1, SNUPN, NFYC, SPINK4, POM121, CEP68, RAB11A, INO80B, CD59, TBCCD1, GOLIM4, SEPTIN9, AIM2, WDR27, TCAF2, RNF43, PHLDA2, HPS1, CYLD, C6orf120, DCAKD, SNRNP25, POLR3K, MYO18A,
ECT2, CNPY3, SPNS1, POLR3B, NFIC, SNAP47, JMJD4, HMGN4, WDR35, BAD, RECQL, GOLT1B, EIF2B3, MRPS17, TRAPPC9, TMED9, GRHL3, TBL1X, MRPS31, WTAP, TFR2, SOD2, SLC41A3, NR1H2, WIPF2,
VPS45, EEF2K, TMEM222, NMT1, LRRC8A, SNRPG, SCAND1, KRT77, ZSCAN9, KCNH6, HDGFL2, CHD1L, ZNF76, STX4, NUP214, TTC1, SUPT7L, SLC4A1AP, FUBP1, BRD2, UMAD1, ST6GAL1, SIPA1L1, H1-4, SEC22B,
BMS1, RAB8A, EXD2, RNPEP, RAB4B, KDSR, TRMT2A, SPIRE2, RANBP1, GINM1, PCBP2, EFNA4, AHCTF1, ZNF205, PDCL3, ITPK1, SNX17, EIF2B4, ANK1, STMN3, UBR3, TFAM, EIF5, METTL3, H2BC8,
H2AC8, ELP1, ABITRAM, SMCO4, SKIC2, NELFE, LSR, KIF16B, MAK16, TMEM82, MRPL21, IGHMBP2, DYRK3, SHF, ILRUN, U2SURP, TOR1AIP1, MTIF2, GP1BB, CCDC77, CHM, CRB1, UBE2D3, NOB1, PSMD3,
OPA3, NEURL2, GSE1, CTSA, DNAJB11, WFDC5, HMGCR, ATP5PF, TMEM160, MAP1LC3B2, LAMTOR5, AP4E1, SDCCAG8, CEP170, SLC39A7, RXRB, HASPIN, NUP54, CSRNP1, ZSCAN12, WDR36, TAF6L, GDAP1L1, MAPRE1, VPS35L,
UQCR11, SAXO2, GRSF1, GDAP1, EFL1, NDUFA6, CBFA2T2, EMC4, S100Z, MRPL39, TRAK1, ROBO4, RBSN, MAP3K7, ATP6V0D1, ADAM19, NEU1, COPS4, UBTD2, RFFL, THAP10, LRRC49, CCDC174, ABCA3, PRKAB2,
KAT5, PIKFYVE, CDCA7, C5orf24, ZFC3H1, UNC13A, THAP2, SAR1B, POLR2D, LHFPL5, RMND1, DCPH1, PLS1, DST, RPS20, MILR1, RCCD1, SELENOH, MRPS7, GGA3, CHD2, TACO1, ATG4D, SLC26A11, SGSH
